# abnormal adrenal gland morphology

Organism: Mus musculus (genes given as human orthologs)
Source: Harmonizome dataset MPO Gene-Phenotype Associations
Set type: phenotype
Association: gene-phenotype associations from phenotyping studies of knockout mice
Measurement: association by various assays depending on phenotype

any structural anomaly of the pair of endocrine glands located above the kidney that are responsible for steroid hormone secretion from the cortex and neurotransmitter (such as epinephrine and norepinephrine) secretion from the medulla (Mammalian Phenotype Ontology, MP_0000639)

Genes (83):
ABCA1 ABCD1 ACD ADAM19 ADAMTS1 AIP AIRE ANXA1 APC APOE ARID5B ASIP ATG5 AVPR1A AVPR1B B4GALT1 BRCA2 CDKN1B CDKN1C CDKN2C CHGB CITED2 CPAP CRH CRHR1
CXCR2 CYP11A1 CYP11B1 CYP11B2 DRD2 EGLN3 ERBB3 FGFR2 FOXD1 GLI3 GLRB H6PD HMGA2 HSD11B1 IGF2 KCNE3 KISS1 KISS1R LCAT LDLR LEPR LHCGR LHX3 LIPA LY6E
MC2R MEN1 NKX2-1 NR0B1 NR3C1 NR5A1 NTRK2 ODAD3 OSR1 PBX1 PDPK1 PEX13 PEX2 PEX7 POMC RET SCG5 SERP1 SLC23A2 SOAT1 SOX10 SPTBN1 STAR STX1B TBX19
TGFB1 TGFB2 TLR2 VAMP2 VAV2 WHRN WT1 WWOX

Link: http://www.informatics.jax.org/searches/Phat.cgi?id=MP:0000639
